# collagen receptor activity

Organism: Homo sapiens
Source: Gene Ontology annotations
Aspect: molecular function
Evidence codes: IBA biological aspect of ancestor; IDA direct assay; IEA electronic annotation; IMP mutant phenotype

Combining with a collagen and transmitting the signal from one side of the membrane to the other to initiate a change in cell activity.

Genes annotated directly (4):
- GP6 (glycoprotein VI platelet): enables, IEA
- ITGA11 (integrin subunit alpha 11): enables, IMP (has input collagen type I trimer; occurs in myoblast; has input collagen type IV trimer; occurs in myoblast) PMID:11518510
- ITGA2 (integrin subunit alpha 2): enables, IMP (has input collagen type I trimer; occurs in myoblast; has input collagen type IV trimer; occurs in myoblast) PMID:11518510
- OSCAR (osteoclast associated Ig-like receptor): enables, IDA PMID:21841309; IMP PMID:21841309; IBA

Further genes annotated to more specific terms (2):
DDR2, DDR1

Identifier: GO:0038064
Synonyms: transmembrane collagen receptor activity
Parent terms: is a transmembrane signaling receptor activity
Child terms with annotated genes: protein tyrosine kinase collagen receptor activity (2)
